Kinase: MAP3K4 (mitogen-activated protein kinase kinase kinase 4)
Species: Homo sapiens
Database: KEA3, STRING library
Content: functional partners from STRING

Associated proteins (552):
A1BG-AS1 AAGAB AAK1 ABCC9 ACSL3 ACSL4 ACTA1 ACTA2 ACTB ACTBL2 ACTC1 ACTG1 ACTG2 ADGRG1 AFF4 AFTPH AGPAT4 AHCTF1 AKT1 ALK AMER1 ANXA2 APBB3 APPL1 AQP1
AQP10 AQP2 AQP3 AQP4 AQP5 AQP6 AQP7 AQP8 AQP9 ARAF ARFGEF1 ARFGEF2 ARID1A ARID2 ASF1A ASF1B ATF2 ATF3 ATF7 ATM ATP10A ATP10B ATP10D ATP6V0A1 ATP6V1A
ATP6V1C2 ATP6V1H ATP8A1 ATP8A2 ATP8B1 ATP8B2 ATP8B4 ATRX AXIN1 AXIN2 BATF BATF2 BATF3 BCKDK BCL2L12 BDNF BLTP3A BMP2K BOLA2 BOLA2B BRCA1 BTF3L4 BTK BUB1B BUB1B-PAK6
C11orf71 CASD1 CAT CBX2 CCN5 CCNB1 CCNB2 CDC25A CDC25B CDC25C CDC42 CDC73 CDH17 CDK5 CDKN1A CHD4 CHRNB3 CHUK CIART CMPK1 CMTM2 CNBD2 COL4A3 COL4A4 CREB5
CRK CRKL CSMD1 CSMD2 CSMD3 CTSH CWF19L2 CYBB CYP4X1 DAXX DCHS1 DCLK1 DCP2 DCX DDIT3 DEDD2 DENND2B DIXDC1 DLAT DLG2 DPP10 DTX3 DUOX1 DUOX2 DUSP1
DUSP10 DUSP16 DUSP5 DVL1 DYNLT2 E2F6 E2F7 ECSIT EDA EIF1AX EIF3A EIF4B EIF4E EIF4E2 EIF4G1 ELK1 ERCC6L ERMARD ESRP1 ESRP2 ETNK1 ETNK2 FBXO8 FBXW7 FCRL2
FCRLA FLNA FLNB FMN1 FOS FOSB FOSL1 FOSL2 FOXL2 FOXO3 FRMPD2 G3BP1 GAB3 GABRQ GADD45A GADD45B GADD45G GADD45GIP1 GALK2 GAPDH GAPDHS GATA1 GATA2 GATA3 GATA4
GATA5 GATA6 GNG12 GNG7 GPD1 GPD1L GPR132 GPR4 GPR68 GRHL3 GRHPR GSK3A GSK3B GTF2B GTF2E2 GTF2H1 GTF2H3 GUCY1B1 HASPIN HHAT HHIP HINFP HIVEP3 HMCN1 HNRNPD
HRAS HSF1 HSF2 HSF4 HSFX1 HSFX2 HSPB2 IL2 ILKAP INSRR IP6K1 IP6K2 IP6K3 IPMK ISCU JDP2 JMY JUN KCNIP1 KCNK1 KIAA1217 KLF11 KRAS KSR1 LAMTOR3
LHX9 LINC02915 LIPH LIPI LRCH1 LRCH2 LRRK2 LTN1 MAP2K1 MAP2K2 MAP2K3 MAP2K4 MAP2K5 MAP2K6 MAP2K7 MAP3K1 MAP3K10 MAP3K11 MAP3K12 MAP3K13 MAP3K14 MAP3K15 MAP3K19 MAP3K2 MAP3K20
MAP3K21 MAP3K3 MAP3K5 MAP3K6 MAP3K7 MAP3K7CL MAP3K9 MAP4K1 MAP4K2 MAP4K3 MAP4K4 MAP4K5 MAP7D2 MAPK1 MAPK10 MAPK11 MAPK12 MAPK13 MAPK14 MAPK15 MAPK1IP1L MAPK3 MAPK4 MAPK6 MAPK7
MAPK8 MAPK8IP1 MAPK8IP3 MAPK9 MCPH1 MEF2A MEF2C MIP MKKS MNS1 MON2 MOS MTOR MUSK MXRA5 MYC MYH1 MYH2 MYL9 NAA25 NEDD4L NEK1 NEK8 NF1 NFKB1
NFKB2 NFKBID NKTR NOX1 NOX3 NOX4 NOX5 NPDC1 NR0B1 NR2C1 NR2C2 NRAS NRF1 NVL OPN4 OSM PAK1 PAK2 PAK3 PAK4 PAK5 PALM2AKAP2 PANK3 PASK PDCD7
PDK1 PDK2 PDK3 PDK4 PDP1 PDP2 PGS1 PHF10 PI4K2B PIK3CA PIK3R1 PIK3R4 PIK3R6 PKIG PKMYT1 PLA2G4A PLCG1 PNMA8B POLR3A POTEE POTEF POTEI POTEJ POU5F1 PP2D1
PPARG PPID PPIG PPIL6 PPM1A PPM1B PPM1D PPM1E PPM1F PPM1G PPM1K PPM1L PPM1N PPP1CA PPP1CB PPP1CC PPP1R15A PPP2R1A PPTC7 PRKAR1A PRKAR1B PRKAR2A PRKAR2B PRKCA PRKDC
PRL PRRT2 PTAFR PTEN PTK2B PTPA PTPN1 PTPN11 PTPN12 PTPN13 PTPN14 PTPN18 PTPN2 PTPN20 PTPN21 PTPN22 PTPN23 PTPN3 PTPN4 PTPN5 PTPN6 PTPN7 PTPN9 PTPRA PTPRB
PTPRC PTPRD PTPRE PTPRF PTPRG PTPRH PTPRJ PTPRK PTPRM PTPRN PTPRN2 PTPRO PTPRQ PTPRR PTPRS PTPRT PTPRU PTPRZ1 RAC1 RAC2 RAC3 RACGAP1 RACK1 RALA RALB
RAP1B RASGRP1 RASGRP2 RASGRP4 RELA RELN RESP18 RHOA RHOB RHOBTB1 RHOBTB2 RHOBTB3 RHOC RHOD RHOF RHOG RHOH RHOJ RHOQ RHOU RHOV RIOK3 RIPK2 RND1 RND2
RND3 RPS6KB1 RPS6KB2 RPTOR RRAS2 RUNX2 SESN3 SF3B6 SGK1 SGK2 SGK3 SH3KBP1 SLAIN2 SLC24A1 SLC24A2 SLC24A3 SLC24A4 SLC24A5 SLC25A5 SLC25A6 SLC35F3 SLC35F4 SLC5A11 SLC6A1 SMG1
SMOC2 SOD1 SOD3 SORBS3 SORT1 SOS1 SOS2 SOX9 SPAG9 SPARCL1 SPOP SPRY4 SPTA1 SPTLC1 SRD5A1 SRSF3 ST7 STAT3 STK32A STK32B STK32C STRA8 SULT2B1 SYCP2 TAB1
TAFA4 TBC1D8 TBC1D8B TBC1D9 TBC1D9B TCEA1 TGFB2 TGFB3 TGFBR2 TIA1 TIAL1 TINF2 TKFC TNF TNFRSF1A TOP3B TP53 TPRG1L TRABD TRAF4 TRAF5 TRAF6 TRIM4 TRMU TRPS1
TSC22D1 TSC22D2 TSC22D3 TSC22D4 TSPYL2 TWIST2 UBC UCK1 USP24 VCL VPS25 WDR62 WDR76 WEE1 WEE2 WT1 XPO1 XPO6 ZBTB14 ZFP36 ZFPM2 ZFX ZFYVE16 ZGLP1 ZNF354A
ZNF394 ZNF99
